# opioid peptide activity

Organism: Homo sapiens
Source: Harmonizome dataset GO Molecular Function Annotations 2025
Set type: molecular function
Association: gene-molecular function associations from curated gene annotations
Measurement: association by literature curation

Naturally occurring peptide that is an opioid (any non-alkaloid having an opiate-like effect that can be reversed by naloxone or other recognized morphine antagonist). These include Leu- and Met-enkephalin, dynorphin and neoendorphin, alpha, beta, gamma and delta endorphins formed from beta-lipotropin, various pronase-resistant peptides such as beta casamorphin, and other peptides whose opiate-like action seems to be indirect. (Gene Ontology, GO_0001515)

Genes (1):
- PENK (proenkephalin)

Link: http://amigo.geneontology.org/amigo/term/GO:0001515
